# BENZYDAMINE

Organism: Homo sapiens
Source: DSigDB
Evidence: PubChem bioassay activity

Targets (2):
- CYP1A2 (cytochrome P450 family 1 subfamily A member 2)
- CYP2D6 (cytochrome P450 family 2 subfamily D member 6 (gene/pseudogene)): Potency 7.9433 uM
